Cholangiocytes
Homo sapiens, PanglaoDB

Organ: Liver
Germ layer: Endoderm

Canonical markers (42):
ELF3 JAG1 TFF1 SCGB3A1 SOX9 CLDN4 CFTR EPCAM PIGR GGT6 SLC4A2 LCN2 TFF2 CXCL6 CXCL1 GGT7 ALPL TACSTD2 GGT1 HNF1B LGALS4 ALB GPBAR1 FXYD2 KCNN2
KRT19 TFF3 ONECUT2 CD24 KRT7 CCKBR ITGB4 LGALS2 SCTR AQP4 SSTR2 MMP7 AGR2 DEFB1 AQP1 MUC5B SPP1
